negative regulation of peptidyl-tyrosine phosphorylation
Rattus norvegicus, Gene Ontology annotations

Any process that stops, prevents, or reduces the frequency, rate or extent of the phosphorylation of peptidyl-tyrosine.

Identifier: GO:0050732
Synonyms: down regulation of peptidyl-tyrosine phosphorylation; down-regulation of peptidyl-tyrosine phosphorylation; downregulation of peptidyl-tyrosine phosphorylation
Parent terms: is a negative regulation of protein phosphorylation; is a regulation of peptidyl-tyrosine phosphorylation
Regulates: negatively regulates peptidyl-tyrosine phosphorylation
Child terms with annotated genes: negative regulation of tyrosine phosphorylation of STAT protein (1); negative regulation of protein tyrosine kinase activity (3)
Aspect: biological process
Evidence codes: IDA direct assay; ISS sequence or structural similarity

Genes annotated directly (2):
- Errfi1 (ERBB receptor feedback inhibitor 1): involved in, IDA PMID:17599051
- Cadm4 (cell adhesion molecule 4): involved in, ISS

Further genes annotated to more specific terms (3):
- Srcin1 (SRC kinase signaling inhibitor 1)
- Ptpn2 (protein tyrosine phosphatase, non-receptor type 2)
- Zgpat (zinc finger CCCH-type and G-patch domain containing)
